AOX1 (Homo sapiens): relations recorded in curated interaction databases

AOX1 interacts with ABCA1 (BioGRID/HPRD) [PMID 12054535]; CRKL (BioGRID) [PMID 21988832]; ERRFI1 (BioGRID) [PMID 20351267]; GK (BioGRID) [PMID 21988832]; RBL1 (BioGRID) [PMID 21988832]; RCHY1 (BioGRID) [PMID 21988832]; SMARCA2 (BioGRID) [PMID 31753913]; TEX101 (IntAct/BioGRID) [PMID 30097533]; TRIM33 (BioGRID) [PMID 31753913]; ZRANB1 (BioGRID) [PMID 35944360].